Curated Gene Ontology annotations of one organism
Evidence codes: IDA direct assay; IPI physical interaction

protein binding (molecular function, GO:0005515)
- E6 (Protein E6): enables, IPI with UniProtKB:A4D2P6 PMID:36115835; enables, IPI with UniProtKB:O00560 PMID:36115835; enables, IPI with UniProtKB:O14936 PMID:36115835

host cell nucleus (cellular component, GO:0042025)
- E6: part of, IDA PMID:22013048

Organism: human papillomavirus 82
